Organism: Xenopus tropicalis
Source: Gene Ontology annotations
Aspect: molecular function
Evidence codes: IEA electronic annotation

Genes annotated directly (1):
- abhd10 (abhydrolase domain containing 10): enables, IEA

GO term: mycophenolic acid acyl-glucuronide esterase activity
Catalysis of the reaction: mycophenolic acid O-acyl-glucuronide(1-) + H2O = mycophenolate + H+ + D-glucopyranuronate.
Identifier: GO:0102390
Parent terms: is a carboxylic ester hydrolase activity
